# histone pre-mRNA DCP binding

Organism: Dictyostelium discoideum
Source: Gene Ontology annotations
Aspect: molecular function
Evidence codes: IBA biological aspect of ancestor

Binding to the downstream cleavage product (DCP) generated by histone pre-mRNA 3'-end processing.

Genes annotated directly (1):
- DDB_G0291015 (LSM domain-containing protein): enables, IBA

Identifier: GO:0071208
Parent terms: is a RNA binding
